Organism: Homo sapiens
Source: Harmonizome dataset ChEA Transcription Factor Targets
Set type: transcription factor
Association: target gene-transcription factor associations from low-throughput or high-throughput transcription factor functional studies
Measurement: association by data aggregation

Genes (1344):
SUN1, PRKD2, USP49, ST3GAL1, ZFR, ELP5, PKNOX1, TAX1BP1, KIFC1, RAG2, POLD4, SDF2L1, CUTC, CD151, PIP5K1C, ANGEL2, STYX, DDIT3, TATDN2, ZZEF1, ATP6V0A2, GTF2H3, RAC2, RNF141, GPSM3,
EMP1, SLC6A6, GM2A, BRK1, CDC5L, BAHCC1, CD34, CENPN, JARID2, DHRS3, DHCR24, COXFA4L2, ZNF667, ANKRD1, ETNK1, DTX2, CYP46A1, MAPK14, EFCC1, BIN3, ATP13A2, ANXA10, PGM2, NT5C2, SPOP,
ZBTB14, FAM43A, CDCP2, NEU2, PDCL3, TMPRSS9, FAM107B, RIC8A, TNFRSF21, ATRIP, CDH5, HPS5, BTG1, CNST, SIN3A, F11R, FYN, PRNP, BRAP, THNSL1, PRTN3, VAV1, TSLIG2, HOXA7, UBE2Q1,
RASGRP4, KDM4B, IGSF23, GPSM1, LTF, BCAS3, CSNK2B, RGS1, RETREG3, TMEM140, ERGIC1, TRPV2, SUMF2, TRIM56, KLHL22, GFOD1, CDHR4, DCTN2, RSPH1, ERCC6L2, FBXO34, MAF, PRR5, AKIRIN2, SEC11C,
CARNS1, OSTM1, COMTD1, CABCOCO1, MAPRE2, FBXO46, POLR1H, DSTYK, PROKR1, HMGA2, SGIP1, ELL, RASGRP3, MIS18A, PREPL, KIN, SLC9A1, ANKRD61, TMT1A, PRRC1, POFUT2, TMC7, KCNH4, NUDT3, YIF1A,
RNFT1, DUSP1, FAM174A, CREB3, ZCCHC2, C1D, PDS5B, MAFK, DLL4, STUM, OTOS, RFC2, TFRC, RNF135, LAPTM5, ANXA9, SOS1, BBC3, MTMR6, DAPK3, DOHH, PLOD3, NKG7, PKIG, NGLY1,
CCR7, COPS7B, SPTBN4, SLC6A20, FNDC10, CRACR2A, CNGA3, YIF1B, TREML1, TOX2, RABL6, SDCCAG8, TEF, SLC35B4, PRF1, RRM1, PAQR7, SAA3P, SOAT1, SCCPDH, LRRTM2, H1-2, NEURL3, DYNLT2, OSBP2,
GFI1, DNAJB8, RNASET2, KRTCAP2, MXD3, TMEM165, GSE1, ZNF324, TCF3, TEX9, SKA2, NLRP3, F2RL2, P3H3, RTF2, EIF4A2, SNX3, MMS22L, RAB4A, PCNX1, OTOP1, SCUBE1, IL10RA, IRF2, PTS,
FGL2, PPP1R1B, CDKL3, MED29, SFR1, RPL27, PRAM1, XPO5, STYK1, GPR3, MRPL45, CSF2RB, TGIF2, DYNLT4, PLA2G15, TMEM121, MIR142, SCGB3A1, TRIM8, TOR1AIP2, SEC14L2, TMCC1, DEF6, IL3RA, PIGS,
CHD1, NARF, PITPNB, YIPF4, REN, MASP2, SEC23IP, SPSB4, ITGB3, GLRX2, TRAPPC1, DRC3, ANKHD1, KCTD4, IGFBP4, TOMM6, KIAA0232, EPHB2, OSBP, ZNF511, ERCC5, CLDN10, ZEB2, BRINP1, ABCA2,
CD81, SIX3, MPV17L, SUGCT, USP40, RRP9, MUCL3, RETREG2, DEPP1, ARHGEF3, SARAF, SMC3, ICAM5, ELAC2, PTPN7, DRC10, LILRB3, LUC7L, DCTN5, MYO5A, MAP3K5, LIN7B, CEP70, PTGR2, KCTD7,
PALS1, BAX, MINDY1, ITGAX, GNL1, PSD4, HMOX1, C2CD4D, MIR26B, NDUFV1, OR2T4, COLQ, NFIX, SHISAL1, PITPNA, EHBP1, SPAG5, SLC41A3, DNTT, PEX1, LRR1, PTGR3, ZFAND2B, GNGT2, MED10,
INTS10, GPR39, SCML4, CNR2, HLA-A, DDX39B, PER2, CYP8B1, BORCS5, LTO1, DDX28, SUGP2, MCEE, KLC4, GGNBP2, TMEM219, DNAI1, ALKBH7, STK25, EVI5L, PPIB, ARHGEF37, ZC3H4, SLC39A7, LPO,
KIF18A, AGAP2, ORMDL3, BICDL1, SLC6A12, VPS37A, TAOK3, POP7, USP19, TBP, MIR874, ZBTB45, ZW10, MIR33A, HAVCR2, NPDC1, OR10G2, SEPTIN2, H2BP2, SELENON, SH2D1B, CPLANE1, ELMO1, TPP2, S100PBP,
CEBPD, AMMECR1L, NDUFB10, HES1, P2RY13, SMDT1, SSBP3, RBM4B, GIN1, KAT6A, ADO, MRPL51, CIRBP, TTLL10, CCDC27, FICD, COPS4, MYCBP, GP9, FNBP1L, DRD1, SERGEF, ZNF503, GMFG, LPIN2,
PDK1, DLGAP1, HOOK3, TNF, ANKMY2, IL1B, SYF2, HP1BP3, MIR423, TM6SF1, AXL, PAIP1, VPS36, NUP188, SOD2, OCIAD1, NR1H2, PPP3CA, XPNPEP3, IRAG2, NFKBIE, UBE2F, SIKE1, IER5, WDPCP,
UNC119B, CGGBP1, DCAF10, RCOR2, LYSET, SRSF4, ODAD4, DENND2C, MAP4K4, SPPL3, EXOC3L1, GIMAP6, MIR21, SEPTIN9, PIGG, ZNF446, ING3, RICTOR, TRIM15, CTTNBP2NL, ASTL, FAM110A, ENPP7, RIN3, CYREN,
NOL8, CAGE1, SLC26A11, PISD, FAM53B, ETFB, COX14, CIPC, CRYBA4, UBE2I, PPP3R1, NOA1, NACA, CATSPERG, KLHL10, DENND6A, ZSWIM8, BCL2L11, RAB33A, DENND10, FANCE, PHACTR2, FHAD1, ACOD1, RABAC1,
CREBRF, TECR, ATP6V0E1, STIP1, IFNA13, LENG8, PAK4, MCM5, STKLD1, ALS2, NKTR, CDK5RAP3, AKAP9, HROB, MDGA1, HSDL2, ABHD16A, TMEM134, KLHL7, TGFB1, INO80C, ATG2A, USP38, KDM6A, GPBAR1,
DNAJB2, SUFU, SLC15A3, PTTG1IP, SETX, ABI3, CENPW, POLH, EIF5B, EVI2A, ANKRD36, KCTD12, TRRAP, PLCB2, NSFL1C, CRLF2, NISCH, TNFRSF13C, INTS7, LTA4H, MYO9B, ZNF213, CBR1, SNPH, TSPAN4,
CFAP97D1, IRF1, RPRD1B, PPARD, WDR91, DAP, FERRY3, ARRDC3, SLC17A7, PRKG1, BCS1L, SIAE, CNIH4, DOCK8, NME3, SERPINB10, MAFB, KIZ, TESMIN, ALG14, UBE3C, EXOSC3, CD68, HMGXB3, MTHFR,
MICOS13, PAN3, OGFOD2, ATP6V0A1, ZNF236, STX4, MALAT1, CUTA, PTGDS, UBN2, USP10, DRC7, MED20, SPRED1, NCF4, MINK1, CENPU, YJU2, PWWP2B, DPP9, CSNK1G2, MCM8, TPR, DDI2, EHMT2,
ZSCAN25, HNRNPH3, DORIP1, CANX, EYA2, SLC22A8, MYH3, COA5, PRKRIP1, KIF21B, DYNC1LI1, SAMD14, CDKN2D, CCR2, ING4, MFNG, PRR13, NCAPD3, TLE3, SMC4, GANC, IL40, SLC35B2, ASCL3, LIX1L,
ZBTB18, BYSL, GPR65, FUBP3, TMEM53, EPRS1, CTDSPL, SWI5, DCAF13, CORO1A, NUP107, CA9, DNAJB1, CWF19L1, TOMM34, MAP3K2, SEPTIN8, AP1M1, MYO1C, SPRYD7, HLA-E, VDAC1, CUL5, ASIP, ZFP1,
SETD4, DCAF11, SCARB1, DYRK3, DCAF8, HRH2, ILF3, LY6G6F, PIGP, PARVG, PXN, TMEM120B, NEK7, MOB1A, GOLT1B, PNPLA7, MTFR2, ISCA2, EVI5, DLGAP4, IER3IP1, CCDC93, COMMD9, JAG2, HIBCH,
TGFBI, SLC44A3, TUSC3, PI16, FHL3, CCNL2, TBC1D23, MAP3K3, YBX2, GRB2, RTKN, RIPPLY3, NUDCD2, LYL1, TSEN2, SMIM5, TMEM143, LMBRD1, C12orf71, ALG11, WDR75, ZCCHC4, RAC1, ZYX, COMT,
SORT1, RHOB, TMEM181, CMTM8, CAP2, C1orf35, SLC35E2A, PDE4A, GRM2, EIF2AK3, NRSN2, TMBIM1, KIAA0513, ARID5A, NFKBIZ, RALB, HSF1, PSMB3, THOC1, TMEM72, IFNAR2, THAP1, PKDCC, ZFP28, CD84,
SEC22C, RBM38, EMP3, METTL21A, PIM3, STAT4, TUBA8, FNDC4, PIK3IP1, ARHGEF1, TMEM63A, ZNF281, HDGFL2, RHOG, IL12RB1, ADCY10, CNOT8, NABP1, EIF4E2, GLRX, KDM5B, CRELD2, ZDHHC5, NIBAN1, RBM25,
POP5, CXCR4, LPXN, PITHD1, ADGRL1, RIPK1, ZFPM1, ACHE, CYB5B, KAT2B, LTB, TCF25, FBXL22, CIZ1, DARS1, SLC4A8, C1orf52, GID4, RASSF1, HES6, NAB2, PSMG2, NCK2, XPO1, HADHB,
TFR2, INTS9, XRN1, MAX, TMEM267, ATP1B1, MATK, FBXO36, ZGPAT, CDC37, TEN1, AP1G1, CYP17A1, ID1, VARS1, CCDC25, PXK, CFAP70, PLXNA3, CBX8, WDR7, ITGAE, MCU, LRRFIP2, MTF2,
NBEAL1, KLHL36, EIF5A, DNAAF9, ZNF143, BNC1, CCDC12, STARD10, CLCN4, PRKAG2, UBALD2, FOXS1, ADAMTS4, RPS6KA2, MGST2, WWC1, TMEM128, ASPHD2, TOR4A, CCT7, CAMLG, SLC29A1, HACL2, S100A13, ARTN,
D2HGDH, RWDD3, GPN2, LSM4, SLC35F5, SLC25A24, STAB1, ZNF574, PKMYT1, TBC1D1, DTD1, PRRC2B, NDUFA11, OTULIN, CHFR, DNAAF5, PRIMPOL, ODF4, SLFN12, GUF1, SLC34A3, LPAR5, PLOD1, ZC3H7A, PGAM1,
MIR34B, RTL9, MAP3K11, DOP1A, PHKB, TNFRSF13B, HMG20A, SH3BGRL3, RHOT1, SORBS3, SLX4, POLR2I, VIM, ZNRF4, ZFP36L2, RCE1, STAG1, DCSTAMP, STX1A, INSIG1, PF4, TBCK, MEFV, INTS15, SH2B1,
TNNC1, KIDINS220, SLC37A1, RASAL1, OR4E2, BPGM, PICALM, NACAD, HEXIM2, ASB1, POGLUT2, RAB3GAP2, MAP2K3, TMC4, IL1A, CLIC5, DDA1, PTPN1, PLIN3, SLAMF1, CKAP4, SELENBP1, FHIP2B, TM9SF1, MAPRE1,
ZNF598, PSTPIP1, PSTPIP2, FCRLB, NUP160, SS18L2, MAST1, LRRC15, SLC9D1, SFXN1, DDX21, CALM2, YARS1, AGRP, P2RX5, IL21R, NINJ1, VRK3, GBX1, E2F5, PALM, ZNF839, SFXN2, ERMARD, TUT4,
NREP, DCST1, IL2, RNF41, MRPL4, SLF2, ZNF597, VKORC1, KCNJ12, ATMIN, RNF14, OTUD4, DYM, RAD9A, SUSD6, TTC7A, SCARNA17, PRELID3A, INKA2, SOCS7, ADGRG3, GSG1, UBE2D3, UCHL5, ABI2,
ANTKMT, RBM12B, CEBPE, HTT, HJURP, MSH5, SDF2, NWD1, CCL7, GFRA2, NTHL1, TSPAN32, DNAJC3, YME1L1, CACTIN, TBL2, PIP4P2, SOX5, ZNF655, ACBD3, GNA11, RNPS1, CAPN13, CHST12, ZNF665,
ZSCAN22, RAB2B, ARL3, USP2, ARL6IP5, HTRA3, AIM2, NOPCHAP1, AP2B1, XRRA1, AGPAT5, KIAA0586, UBXN11, DCAKD, MRPS14, TMEM115, SLAMF7, LRRC25, MIEN1, GET1, THUMPD3, NR1D1, CNOT9, INF2, MNT,
OR10X1, SLC52A3, DCAF4, PADI2, MYL11, COX7A1, RAPGEF1, ITPKB, GIMAP4, LIX1, AP5M1, AP2A2, RAB33B, EAF1, COX5B, COMMD7, IGF2BP2, PLCL2, TPD52L1, RFC3, PARP16, MRPL23, CELSR1, PTGS1, ABCB8,
CAMTA1, TOR1A, CERS2, PLEKHO2, SLC25A41, TMEM176A, TENT5B, ORC1, ADCY7, TRIAP1, PSMB2, MLYCD, PTX4, PACC1, MED27, AP2M1, COTL1, KCTD20, MIR208B, UBE2A, PALLD, BLTP3A, EGLN2, LRP6, CENPM,
ERO1B, MAPKBP1, PLVAP, MCFD2, LILRB4, DGUOK, TNFRSF9, ABTB1, EIF4B, CLPB, SUPT3H, AIF1, ZNF761, FUT7, TADA1, ACOT4, POMT1, ARPC2, TSSC4, ACAP3, SLC37A4, NFIL3, KEAP1, CD244, AGPAT1,
SREBF1, PRKAR1A, RNF180, RUFY2, NAB1, RCOR1, USP39, SEMA4B, FIP1L1, TMEM38A, RHOA, BAIAP2, IFT140, UFSP2, DCLRE1B, RBPJ, ADD1, RPUSD3, CRYGD, SMAD7, STK40, DNAJC17, THAP6, CLEC1A, TFEB,
SERTAD3, HECTD3, BHLHE41, C11orf97, BEX3, PGAP3, SASH3, ASIC4, COX20, PPP6R2, CEACAM16, MRRF, RAB1A, ARHGEF4, PHF21A, OSBPL8, EMILIN1, TOP2B, NAIF1, SSH1, PRMT3, FSHR, TMEM163, IL17RA, UBR3,
USP20, FNDC7, FAT2, STK11, AMDHD2, ABCD3, EMILIN2, TRAPPC3, STX1B, LRRC24, TMC8, SECISBP2, MARS2, ZBTB17, RBBP5, PDGFRB, ECI1, TREML2, IKZF2, TSPAN2, PHLDA3, SHPK, SH2D3C, LTC4S, TPM4,
GARIN5A, TSPYL1, MCRIP1, UBASH3A, CREBL2, TMEM127, NFKBIL1, SEC31A, ZNF622, KLK10, ST7L, TMEM198, PTGIR, CLIC1, MIR339, SLC9A9, SNAP29, LIAS, NUPR1, CHCHD5, GBF1, PGS1, CABYR, GCAT, DYRK1A,
PPP1R10, ABHD18, MZF1, ZNF524, TNP2, SERPINB11, CAPRIN1, LSS, CMIP, ITGA5, TNIK, STMN3, TREM1, SEPSECS, BSCL2, PCYT1A, IL33R, CPT1A, CXXC1, CNOT11, HCFC2, TXNIP, IL6R, MRPS31, CCDC134,
NANS, FADD, CD46, ARID3B, CCND3, PIGM, DUSP6, ADAMTSL4, SSBP2, PADI1, GPR84, ITSN2, AP3B1, GCSH, UBE2H, ASCC2, MLLT11, USP37, ENPP5, OXCT1, ADGRG1, RPL13, CDK4, ATP5PD, TBC1D2B,
MGAT5, DNASE1, UNC13A, RHOV, NFX1, CELA1, TSC22D2, ZNF18, ELMO2, CD28, ADIPOR1, SH3KBP1, GOLPH3, LRRFIP1, ASB13, RMDN1, VPS52, NEK6, PNPLA5, OSCAR, CD300LD, ART4, PEG10, RCN3, RPS29,
F2RL3, TNS1, MIR34A, YLPM1, CUX1, SMC1A, OSBPL2, PTPRH, CNRIP1, TMEM119, UBXN1, HCST, RPP25, ARAP1, C6orf62, IL1R1, CDKN1B, SLC25A12, ARHGAP45, CSF2RA, HIVEP3, DEPDC1B, BTG4, GCNT2, HEXD,
LRRC8D, SPTSSA, MAP2K7, UNKL, DIP2B, ARHGAP1, CHEK2, RPUSD2, ABL1, CSNK1A1, RNF113A, SKIL, CAPN12, PRR3, DGAT2, CCT8, ITGB2, EPHA1, ATP2A3, LHX2, BAZ1B, ACBD6, EXOC1, CCT5, ANKRD27,
KCMF1, HDLBP, ANKZF1, FCHSD2, RAB3IP, B9D2, DOK2, CISD3, CGRRF1, TESPA1, DUSP2, TUBB2A, MLLT1, CCDC9, CCDC18, NSMCE1, VASH2, DRC8, TMED4, KLHL27, ABCC1, GRAP2, SSH2, CILK1, ARPC5L,
CLEC4D, PARD6A, GPN3, COLGALT1, MUC1, ACSS2, OR52H1, KIF17, CSDC2, TBCC, TMCO1, CEACAM1, ZKSCAN5, CHPF2, ZAP70, PGK1, USPL1, NOCT, IZUMO4, TM2D2, KDM4A, AHDC1, SLC31A1, RAB3GAP1, MICALL2,
RSPH3, PEX10, TALDO1, RIPOR1, GTF2H1, E2F2, USHBP1, CD80, ZC3H6, FRS2, SYNRG, GUCD1, PADI4, ZC3H12A, NOTCH3, MRPL1, CXXC4, MICU3, SESN1, DMWD, OR51B6, TCP11L2, PADI3, IL4R, JUNB,
KRIT1, CIAO3, TOB2, TLE2, DNASE1L1, RRAGC, UGT1A6, ARID3C, ILKAP, SPI1, MSLNL, ARF6, CSNK1E, IQGAP1, GRAP, ARRB1, ACVR1B, TSR3, ADCY6

Gene set: MEIS1
Meis homeobox 1. Homeobox genes, of which the most well-characterized category is represented by the HOX genes, play a crucial role in normal development. In addition, several homeoproteins are involved in neoplasia. This gene encodes a homeobox protein belonging to the TALE ('three amino acid loop extension') family of homeodomain-containing proteins. [provided by RefSeq, Jul 2008] (NCBI Entrez Gene Database, 4211)
Link: http://www.ncbi.nlm.nih.gov/gene/4211
